Kaya-Barakat-Masson Syndrome
Homo sapiens, Rat Genome Database disease ontology annotations

Identifier: DOID:9003570
Synonyms: KABAMAS
Parent terms: is a Neurodevelopmental Disorders
Evidence codes: IAGP association of genotype and phenotype

Genes annotated directly (1):
- YIF1B (Yip1 interacting factor homolog B, membrane trafficking protein): IAGP from ClinVar; IAGP from OMIM; IAGP from ClinVar PMID:25741868; 1 more
